# L-threonine metabolic process

Organism: Escherichia coli K-12
Source: Gene Ontology annotations
Aspect: biological process
Evidence codes: IBA biological aspect of ancestor; IDA direct assay; IEA electronic annotation

The chemical reactions and pathways involving threonine (2-amino-3-hydroxybutyric acid), a polar, uncharged, essential amino acid found in peptide linkage in proteins.

Genes annotated directly (6):
- ilvA (threonine deaminase): involved in, IDA PMID:13405870
- lgoD (L-galactonate oxidoreductase): involved in, IBA
- tdcF (putative enamine/imine deaminase): involved in, IDA PMID:17506874
- tdh (threonine dehydrogenase): involved in, IBA
- thrB (homoserine kinase): involved in, IEA
- yggP (putative zinc-binding dehydrogenase YggP): involved in, IBA

Further genes annotated to more specific terms (9):
thrA, asd, tdcD, thrL, metL, thrC, tdcB, kbl, ltaE

Identifier: GO:0006566
Synonyms: threonine metabolism
Parent terms: is a proteinogenic amino acid metabolic process
Child terms with annotated genes: L-threonine catabolic process (5); L-threonine biosynthetic process (6)
